syndromic microphthalmia 1
Saccharomyces cerevisiae S288C, Alliance of Genome Resources disease annotations

A syndromic microphthalmia characterized by unilateral or bilateral microphthalmia or anophthalmia and defects in the skeletal and genitourinary system that has material basis in mutation in the NAA10 gene on chromosome Xq28.

Identifier: DOID:0111799
Synonyms: ANOP1; anophthalmia - microphthalmia; Lenz dysmorphogenic syndrome; Lenz dysplasia; Lenz microphthalmia; Lenz microphthalmia syndrome
Parent terms: is a syndromic microphthalmia; is a Anophthalmia; is a X-Linked Intellectual Developmental Disorders
Evidence codes: IEA electronic annotation

Associated genes (1):
- ARD1 (peptide alpha-N-acetyltransferase complex A subunit ARD1): implicated via orthology, IEA based on NAA10 (Hsa)
